peroxisomal matrix
Dictyostelium discoideum, Gene Ontology annotations

The volume contained within the membranes of a peroxisome; in many cells the matrix contains a crystalloid core largely composed of urate oxidase.

Identifier: GO:0005782
Synonyms: peroxisomal lumen
Parent terms: is a microbody lumen; part of peroxisome
Aspect: cellular component
Evidence codes: IBA biological aspect of ancestor; IEA electronic annotation; ISS sequence or structural similarity

Genes annotated directly (4):
- DDB_G0290089 (hypothetical protein): is active in, IBA
- masA (malate synthase): is active in, IBA
- masB (malate synthase): is active in, IBA
- pex7 (WD40 repeat-containing protein): is active in, IBA | located in, ISS; IEA

Genes annotated directly: located in, ISS; IEA (4):
- pex5 (peroxin 5)
- ddo-2 (D-amino-acid:oxygen oxidoreductase)
- catA (hypothetical protein)
- ddo-1 (D-amino-acid:oxygen oxidoreductase)
